Set: Congenital generalized hypercontractile muscle stiffness syndrome ORPHA:476406
Species: Homo sapiens
Database: Enrichr library Orphanet Augmented 2021
Set type: genes associated with a disease
Resource: http://www.orphadata.org/

Genes (101):
AATF, ABRACL, ACTR3, ARF6, ARPC1B, ARPC2, ARPC3, ARPC4, ARPC5, C1orf174, CAP1, CAPZA1, CBFB, CDC123, CDV3, CFL1, CHRAC1, CIAO2A, CKLF, COPS3, COQ2, CTNNBL1, CYRIB, DDIAS, DDX39A,
DIAPH1, DNTTIP1, EFTUD2, EIF2B1, ELF4, GLA, GTF3A, HNRNPF, HNRNPK, IL27RA, ISY1, KARS1, LRR1, LSM6, LYAR, M6PR, MAPRE1, MCUB, MICB, MLX, MOB1A, MRPS10, MYCBP, MYL12A, NIP7,
NIPA2, NMI, NOP10, ORAI1, PDCL3, PFN1, PLP2, PNP, POLE3, PPP1CA, PRPF4, PRR13, PSMA1, PSMA4, PSMA5, PSMA7, PSMD13, PSME3, RAB5IF, RAB8A, RAP1B, RBM34, RECQL, RFC2, RGS10,
RGS19, RHOG, RNF34, RPA2, RPF1, RPIA, RPL36AL, RTF2, SCNM1, SF3A3, SLBP, SNAP23, SNRPB2, SNW1, SUPT4H1, TACC3, TAGLN2, TNIP2, TOMM22, TPM3, TWF2, USP39, VASP, VCF1, WDR1,
ZBTB2
